Organism: Rattus norvegicus
Source: SMPDB, Enrichment Map gene sets
Note: members projected from human orthologs

Genes (12):
- Dnmt1 (DNA methyltransferase 1)
- Msrb3 (methionine sulfoxide reductase B3)
- Chdh (choline dehydrogenase)
- Amd1 (adenosylmethionine decarboxylase 1)
- Cth (cystathionine gamma-lyase)
- Srm (spermidine synthase)
- Mthfr (methylenetetrahydrofolate reductase)
- Bhmt (betaine-homocysteine S-methyltransferase)
- Msrb2 (methionine sulfoxide reductase B2)
- Shmt1 (serine hydroxymethyltransferase 1)
- Cbs (cystathionine beta synthase)
- Mat2a (methionine adenosyltransferase 2A)

Pathway: Methionine Metabolism
Identifier: SMP0000033
